# TAF3 (TATA-box binding protein associated factor 3) (part 2 of 3)

Organism: Homo sapiens
Source: TFLink, small- and large-scale evidence

Targets, continued:
GRB10, GRB2, GRB7, GREB1L, GRHL1, GRHL2, GRHPR, GRID1, GRID2IP, GRIK4, GRINA, GRIPAP1, GRK2, GRK3, GRK4, GRK5, GRK6, GRN, GRPEL1, GRPEL2, GRSF1, GRTP1, GRWD1, GRXCR2, GSDMA,
GSDMD, GSE1, GSK3A, GSK3B, GSKIP, GSPT1, GSR, GSS, GSTCD, GSTK1, GSTM4, GSTO1, GSTO2, GSTP1, GSTZ1, GTF2A1, GTF2A2, GTF2B, GTF2E1, GTF2E2, GTF2F1, GTF2F2, GTF2H1, GTF2H2C, GTF2H3,
GTF2H5, GTF2I, GTF2IRD1, GTF2IRD2B, GTF3A, GTF3C1, GTF3C2, GTF3C3, GTF3C4, GTF3C5, GTF3C6, GTPBP1, GTPBP10, GTPBP2, GTPBP3, GTPBP4, GTPBP6, GTPBP8, GTSE1, GTSF1, GUCD1, GUF1, GUK1, GULP1, GUSB,
GVQW3, GXYLT1, GXYLT2, GYG1, GYS1, GZF1, H1-0, H1-10, H1-2, H1-4, H2AC11, H2AC12, H2AC14, H2AC18, H2AC20, H2AC21, H2AC25, H2AC4, H2AC6, H2AC7, H2AJ, H2AX, H2AZ1, H2AZ2, H2BC11,
H2BC12, H2BC13, H2BC14, H2BC15, H2BC17, H2BC21, H2BC26, H2BC4, H2BC5, H3-3A, H3C1, H3C15, H4C1, H6PD, HABP4, HACD1, HACD2, HACD3, HACE1, HACL1, HACL2, HADH, HADHA, HADHB, HAGH,
HAGHL, HAP1, HAPLN1, HAPSTR1, HARBI1, HARS1, HARS2, HAS3, HASPIN, HAT1, HAUS1, HAUS2, HAUS3, HAUS4, HAUS5, HAUS6, HAUS8, HAVCR2, HAX1, HBE1, HBEGF, HBG2, HBP1, HBS1L, HCCS,
HCFC1, HCFC1R1, HCFC2, HCST, HDAC1, HDAC10, HDAC11, HDAC3, HDAC4, HDAC5, HDAC6, HDAC7, HDAC8, HDAC9, HDDC2, HDDC3, HDGF, HDGFL2, HDHD2, HDHD3, HDHD5, HDIP1, HDLBP, HEATR1, HEATR5A,
HEATR5B, HEATR6, HEBP1, HEBP2, HECA, HECTD1, HECTD3, HECTD4, HELB, HELQ, HELZ, HELZ2, HEMK1, HEMK2, HERC1, HERC3, HERC4, HERC5, HERPUD1, HERPUD2, HES1, HES2, HES4, HES6, HES7,
HESX1, HEXA, HEXB, HEXD, HEXIM1, HEXIM2, HEY1, HEYL, HFE, HFM1, HGH1, HGS, HGSNAT, HHAT, HHEX, HIBADH, HIBCH, HIF1A, HIF1AN, HIF3A, HIGD1A, HIGD2A, HIGD2B, HIKESHI, HILPDA,
HINFP, HINT1, HINT2, HINT3, HIP1, HIP1R, HIPK1, HIPK2, HIRA, HIRIP3, HIVEP1, HIVEP3, HJURP, HJV, HK2, HLA-A, HLA-DMA, HLCS, HLF, HLTF, HLX, HM13, HMBOX1, HMBS, HMCES,
HMCN1, HMG20A, HMG20B, HMGA1, HMGA2, HMGB1, HMGB2, HMGCL, HMGCR, HMGCS1, HMGN1, HMGN2, HMGN3, HMGN4, HMGN5, HMGXB3, HMGXB4, HMMR, HMOX1, HMOX2, HNF4G, HNRNPA0, HNRNPA1, HNRNPA2B1, HNRNPA3,
HNRNPAB, HNRNPC, HNRNPD, HNRNPDL, HNRNPF, HNRNPH1, HNRNPH2, HNRNPH3, HNRNPK, HNRNPL, HNRNPLL, HNRNPM, HNRNPR, HNRNPU, HNRNPUL1, HNRNPUL2, HNRNPUL2-BSCL2, HOGA1, HOMER1, HOMER2, HOMER3, HOMEZ, HOOK1, HOOK2, HOOK3,
HOXA1, HOXA11, HOXA13, HOXA3, HOXA4, HOXA6, HOXA7, HOXA9, HOXB3, HOXB4, HOXB6, HOXB8, HOXB9, HOXC4, HOXC9, HOXD12, HOXD3, HOXD8, HP1BP3, HPCAL1, HPF1, HPRT1, HPS1, HPS3, HPS4,
HPS5, HPS6, HPSE, HRH1, HRK, HROB, HS1BP3, HS2ST1, HS3ST1, HS3ST3B1, HS6ST1, HS6ST3, HSBP1, HSBP1L1, HSCB, HSD11B1L, HSD11B2, HSD17B10, HSD17B11, HSD17B12, HSD17B4, HSD17B6, HSDL1, HSDL2, HSF1,
HSF2, HSF2BP, HSF4, HSH2D, HSP90AA1, HSP90AB1, HSP90B1, HSPA13, HSPA14, HSPA1A, HSPA1B, HSPA4, HSPA5, HSPA8, HSPA9, HSPB1, HSPB6, HSPB9, HSPBAP1, HSPBP1, HSPD1, HSPE1, HSPE1-MOB4, HSPG2, HSPH1,
HTATIP2, HTATSF1, HTD2, HTR1B, HTR6, HTR7, HTRA2, HTT, HUS1, HUWE1, HYAL3, HYCC1, HYCC2, HYI, HYKK, HYOU1, HYPK, IAH1, IARS1, IARS2, IBA57, IBTK, ICA1, ICAM5, ICE1,
ICE2, ICMT, ID1, ID2, ID3, IDE, IDH1, IDH2, IDH3A, IDH3B, IDH3G, IDI1, IDNK, IDS, IDUA, IER2, IER3, IER3IP1, IER5, IER5L, IFFO2, IFI30, IFI35, IFI6, IFIH1,
IFIT1, IFIT3, IFIT5, IFITM2, IFITM3, IFNAR1, IFNGR1, IFNGR2, IFRD1, IFRD2, IFT122, IFT140, IFT172, IFT20, IFT22, IFT25, IFT27, IFT38, IFT46, IFT52, IFT54, IFT56, IFT57, IFT70A, IFT70B,
IFT74, IFT80, IFT81, IFT88, IFTAP, IGBP1, IGF1R, IGF2BP2, IGF2BP3, IGF2R, IGFBP6, IGHMBP2, IGSF1, IGSF3, IGSF9, IGSF9B, IKBIP, IKBKB, IKBKE, IKBKG, IKZF4, IKZF5, IL10RA, IL11RA, IL12A,
IL12B, IL13RA1, IL15, IL15RA, IL17D, IL17RA, IL17RB, IL17RC, IL17RD, IL17RE, IL18, IL1R1, IL1RAP, IL1RAPL1, IL20RA, IL22RA1, IL23A, IL27RA, IL4I1, IL4R, IL5, IL5RA, IL6ST, ILDR1, ILDR2,
ILF2, ILF3, ILK, ILKAP, IMMP1L, IMMP2L, IMMT, IMP4, IMPA1, IMPA2, IMPACT, IMPDH1, IMPDH2, INAFM1, INAFM2, INAVA, INCA1, INCENP, INF2, ING1, ING2, ING3, ING4, ING5, INHBB,
INIP, INKA1, INKA2, INO80, INO80B, INO80B-WBP1, INO80C, INO80D, INO80E, INPP4A, INPP4B, INPP5A, INPP5B, INPP5E, INPP5F, INPP5J, INPP5K, INPPL1, INSIG1, INSIG2, INSR, INTS1, INTS10, INTS11, INTS12,
INTS13, INTS14, INTS15, INTS2, INTS3, INTS4, INTS5, INTS6, INTS6L, INTS7, INTS8, INTS9, INVS, IP6K1, IPMK, IPO11, IPO13, IPO4, IPO7, IPO8, IPO9, IPPK, IQANK1, IQCB1, IQCC,
IQCE, IQCH, IQCN, IQGAP1, IQGAP2, IQGAP3, IQSEC1, IQSEC2, IRAK1, IRAK1BP1, IRAK2, IRAK4, IREB2, IRF1, IRF2, IRF2BP1, IRF2BP2, IRF2BPL, IRF3, IRF5, IRF6, IRF7, IRGQ, IRS1, IRS2,
IRX3, IRX5, ISCA1, ISCA2, ISCU, ISG15, ISG20L2, ISL1, ISL2, ISM1, ISOC1, ISOC2, IST1, ISY1, ISYNA1, ITCH, ITFG1, ITFG2, ITGA1, ITGA2, ITGA2B, ITGA3, ITGA5, ITGA6, ITGA7,
ITGAE, ITGAV, ITGB1, ITGB1BP1, ITGB3BP, ITGB4, ITGB8, ITK, ITM2B, ITM2C, ITPA, ITPK1, ITPKA, ITPKB, ITPKC, ITPR1, ITPR2, ITPR3, ITPRID2, ITPRIP, ITPRIPL1, ITPRIPL2, ITSN1, ITSN2, IVD,
IVNS1ABP, IWS1, IZUMO1, IZUMO4, JADE1, JADE2, JADE3, JAG1, JAG2, JAGN1, JAK1, JAK2, JARID2, JAZF1, JDP2, JKAMP, JMJD1C, JMJD4, JMJD6, JMJD7, JMJD8, JMY, JOSD1, JOSD2, JPH1,
JPT1, JPT2, JRK, JRKL, JSRP1, JTB, JUN, JUNB, JUND, JUP, KALRN, KANK1, KANK2, KANK3, KANSL1, KANSL1L, KANSL2, KANSL3, KANTR, KARS1, KAT14, KAT2A, KAT2B, KAT5, KAT6A,
KAT6B, KAT7, KAT8, KATNA1, KATNAL1, KATNAL2, KATNB1, KATNBL1, KATNIP, KAZALD1, KBTBD11, KBTBD2, KBTBD3, KBTBD4, KBTBD6, KBTBD7, KBTBD8, KCMF1, KCNAB2, KCNAB3, KCNC3, KCNC4, KCNG1, KCNG3, KCNH3,
KCNJ11, KCNJ5, KCNK1, KCNK13, KCNK5, KCNK6, KCNMB4, KCNN1, KCNN3, KCNN4, KCNQ2, KCNQ4, KCTD1, KCTD10, KCTD11, KCTD15, KCTD16, KCTD17, KCTD2, KCTD20, KCTD21, KCTD3, KCTD5, KCTD6, KCTD7,
KCTD9, KDELR1, KDELR2, KDELR3, KDF1, KDM1A, KDM1B, KDM2A, KDM3A, KDM4A, KDM4B, KDM4D, KDM5A, KDM5B, KDM5C, KDM6A, KDM7A, KDM8, KDSR, KEAP1, KHDC1, KHDC4, KHDRBS1, KHDRBS3, KHK,
KHSRP, KIAA0040, KIAA0319L, KIAA0513, KIAA0586, KIAA0753, KIAA0825, KIAA0930, KIAA1143, KIAA1191, KIAA1328, KIAA1549, KIAA1586, KIAA1671, KIAA1958, KIAA2013, KICS2, KIDINS220, KIF11, KIF13A, KIF13B, KIF14, KIF15, KIF16B, KIF18A,
KIF18B, KIF1B, KIF1C, KIF20A, KIF20B, KIF21A, KIF22, KIF23, KIF26A, KIF26B, KIF27, KIF2A, KIF2C, KIF3A, KIF3B, KIF3C, KIF4A, KIF5A, KIF5B, KIF9, KIFBP, KIFC2, KIN, KITLG, KIZ,
KLC1, KLC3, KLC4, KLF10, KLF13, KLF16, KLF2, KLF3, KLF4, KLF6, KLF7, KLHDC1, KLHDC10, KLHDC2, KLHDC3, KLHDC4, KLHDC7A, KLHDC8B, KLHL10, KLHL11, KLHL13, KLHL17, KLHL18, KLHL2, KLHL20,
KLHL21, KLHL22, KLHL23, KLHL24, KLHL26, KLHL27, KLHL29, KLHL32, KLHL35, KLHL36, KLHL42, KLHL5, KLHL7, KLHL8, KLHL9, KLK10, KLK6, KLK7, KLK8, KLLN, KLRG1, KMT2A, KMT2B, KMT2C, KMT2D,
KMT2E, KMT5A, KMT5B, KMT5C, KNL1, KNOP1, KNTC1, KPNA1, KPNA2, KPNA3, KPNA4, KPNA5, KPNA6, KPNB1, KPTN, KRABD2, KRABD4, KRABD5, KRAS, KRCC1, KREMEN1, KREMEN2, KRI1, KRIT1, KRR1,
KRT10, KRT10-AS1, KRT15, KRT18, KRT19, KRT222, KRT7, KRT8, KRT80, KRT86, KRTCAP2, KRTCAP3, KSR1, KSR2, KTI12, KXD1, KYAT1, KYAT3, L2HGDH, L3HYPDH, L3MBTL1, L3MBTL2, LACC1, LACTB, LACTB2,
LAD1, LAGE3, LAMA3, LAMA5, LAMB1, LAMB2, LAMB3, LAMC1, LAMC2, LAMP1, LAMP2, LAMTOR1, LAMTOR2, LAMTOR3, LAMTOR4, LAMTOR5, LANCL1, LANCL2, LAP3, LAPTM4A, LAPTM4B, LARP1, LARP1B, LARP4, LARP4B,
LARP6, LARP7, LARS1, LARS2, LAS1L, LASP1, LATS1, LATS2, LBHD1, LBX2, LCA5, LCA5L, LCLAT1, LCMT1, LCMT2, LCN2, LCOR, LCORL, LDAH, LDB1, LDHA, LDHB, LDHD, LDLR, LDLRAD3,
LDLRAP1, LEMD1, LEMD2, LEMD3, LENG1, LEO1, LEPR, LEPROT, LEPROTL1, LETM1, LETMD1, LFNG, LGALS1, LGALS3, LGALS3BP, LGALSL, LGI4, LGMN, LGR4, LHB, LHPP, LIAS, LIAT1, LIFR, LIG1,
LIG3, LIG4, LIMA1, LIMD1, LIMD2, LIMK2, LIMS1, LIN28A, LIN37, LIN52, LIN54, LIN7B, LIN7C, LIN9, LINC03040, LINGO1, LINS1, LIPA, LIPH, LIPT1, LIPT2, LITAF, LIX1L, LLGL1, LLGL2,
LLPH, LMAN2, LMAN2L, LMBR1, LMBR1L, LMBRD1, LMBRD2, LMCD1, LMF1, LMF2, LMLN, LMNA, LMNB1, LMNB2, LMO2, LMO4, LMTK2, LMTK3, LMX1B, LNP1, LNPEP, LNX2, LOC112694756, LOC645967, LONP1,
LONP2, LONRF1, LONRF3, LOXL1, LOXL4, LPAR1, LPAR2, LPAR3, LPCAT1, LPCAT2, LPCAT3, LPCAT4, LPGAT1, LPIN1, LPIN2, LPIN3, LPXN, LRAT, LRATD2, LRBA, LRCH1, LRCH3, LRCH4, LRFN4, LRIF1,
LRIG2, LRIG3, LRP1, LRP10, LRP11, LRP12, LRP1B, LRP2BP, LRP3, LRP5, LRP5L, LRP6, LRP8, LRPAP1, LRPPRC, LRR1, LRRC1, LRRC14, LRRC20, LRRC23, LRRC24, LRRC27, LRRC28, LRRC37A3, LRRC37B,
LRRC40, LRRC41, LRRC42, LRRC45, LRRC46, LRRC47, LRRC49, LRRC57, LRRC58, LRRC59, LRRC61, LRRC75B, LRRC8A, LRRC8B, LRRC8C, LRRC8D, LRRC8E, LRRCC1, LRRFIP1, LRRIQ1, LRRIQ3, LRRK1, LRRN2, LRSAM1, LRTOMT,
LRWD1, LSG1, LSM1, LSM10, LSM11, LSM14A, LSM14B, LSM2, LSM3, LSM4, LSM5, LSM6, LSM7, LSM8, LSR, LSS, LTAP1, LTBP1, LTBP3, LTBP4, LTBR, LTN1, LTO1, LTV1, LUC7L,
LUC7L2, LUC7L3, LUZP1, LYAR, LYN, LYNX1, LYPD5, LYPLA1, LYPLA2, LYPLAL1, LYRM1, LYRM2, LYRM4, LYRM7, LYRM9, LYSMD1, LYSMD2, LYSMD3, LYSMD4, LZIC, LZTR1, LZTS2, LZTS3, M1AP, M6PR,
MACC1, MACF1, MACIR, MACO1, MACROD1, MACROH2A1, MACROH2A2, MAD1L1, MAD2L1, MAD2L1BP, MADCAM1, MADD, MAEA, MAEL, MAF1, MAFA, MAFB, MAFG, MAFK, MAGEB2, MAGED1, MAGEE1, MAGEF1, MAGI1, MAGI3,
MAGOH, MAGOHB, MAGT1, MAIP1, MAK16, MALL, MALSU1, MALT1, MAMDC4, MAML1, MAML2, MAML3, MAMSTR, MAN1A1, MAN1A2, MAN1B1, MAN1C1, MAN2A1, MAN2A2, MAN2B1, MAN2B2, MAN2C1, MANBA, MANBAL, MANEA,
MANEAL, MANF, MAOA, MAOB, MAP1A, MAP1B, MAP1LC3B, MAP1S, MAP2, MAP2K1, MAP2K2, MAP2K3, MAP2K4, MAP2K5, MAP2K7, MAP3K1, MAP3K10, MAP3K11, MAP3K12, MAP3K13, MAP3K14, MAP3K15, MAP3K21, MAP3K3, MAP3K4,
MAP3K5, MAP3K6, MAP3K7, MAP3K8, MAP3K9, MAP4, MAP4K1, MAP4K2, MAP4K3, MAP4K4, MAP4K5, MAP7, MAP7D1, MAPDA, MAPK1, MAPK10, MAPK11, MAPK12, MAPK14, MAPK1IP1L, MAPK3, MAPK4, MAPK6, MAPK7, MAPK8,
MAPK8IP2, MAPK8IP3, MAPK9, MAPKAP1, MAPKAPK2, MAPKAPK3, MAPKAPK5, MAPKBP1, MAPRE2, MARCHF2, MARCHF3, MARCHF5, MARCHF6, MARCHF7, MARCHF8, MARCKS, MARK1, MARK2, MARK3, MARK4, MARS1, MARS2, MARVELD2, MARVELD3, MASP2,
MAST1, MAST2, MAST3, MAST4, MASTL, MAT1A, MAT2A, MAT2B, MATCAP2, MATR3, MAU2, MAVS, MAX, MAZ, MB21D2, MBD1, MBD2, MBD3, MBD3L1, MBD4, MBD5, MBD6, MBIP, MBLAC1, MBLAC2,
MBNL1, MBNL2, MBOAT1, MBOAT2, MBOAT7, MBTD1, MBTPS1, MBTPS2, MC1R, MCAT, MCC, MCCC1, MCCC2, MCEE, MCF2L2, MCFD2, MCIDAS, MCL1, MCM10, MCM2, MCM3, MCM3AP, MCM4, MCM5, MCM6,
MCM7, MCM8, MCM9, MCMBP, MCOLN1, MCOLN2, MCOLN3, MCPH1, MCRIP1, MCRIP2, MCRS1, MCTP2, MCTS1, MCU, MCUB, MCUR1, MDFI, MDFIC, MDH1, MDH1B, MDH2, MDM2, MDM4, MDN1, MDP1,
ME1, ME2, MEA1, MEAF6, MEAK7, MECOM, MECR, MED1, MED10, MED11, MED12, MED12L, MED13, MED13L, MED14, MED15, MED16, MED17, MED18, MED19, MED20, MED21, MED22, MED23, MED24,
MED25, MED26, MED27, MED28, MED29, MED30, MED31, MED4, MED6, MED7, MED8, MED9, MEF2A, MEF2B, MEF2C, MEF2D, MEGF6, MEGF8, MEGF9, MEIG1, MEIS2, MEIS3, MELK, MELTF, MEMO1,
MEPCE, MERTK, MESD, MET, METAP1, METAP1D, METAP2, METRN, METRNL, METTL1, METTL13, METTL14, METTL15, METTL16, METTL17, METTL18, METTL21A, METTL22, METTL23, METTL25, METTL25B, METTL26, METTL27, METTL2A, METTL2B,
METTL3, METTL4, METTL5, METTL8, METTL9, MEX3A, MEX3B, MFAP1, MFAP2, MFAP3, MFAP3L, MFF, MFGE8, MFHAS1, MFN1, MFN2, MFSD1, MFSD11, MFSD2A, MFSD6, MGAT1, MGAT2, MGAT4A, MGAT4B, MGAT5,
MGME1, MGMT, MGRN1, MGST1, MGST2, MGST3, MIA2, MIA3, MIB1, MIB2, MICAL1, MICAL2, MICAL3, MICALL1, MICALL2, MICB, MICOS10, MICOS10-NBL1, MICOS13, MICU1, MICU2, MID1IP1, MID2, MIDEAS, MIDN,
MIEF1, MIEF2, MIEN1, MIER1, MIER2, MIER3, MIF, MIF4GD, MIGA1, MIGA2, MIIP, MIMS1, MINDY1, MINDY2, MINDY3, MINDY4, MINK1, MINPP1, MIOS, MIP, MIPEP, MIPOL1, MIR1915HG, MIR9-1HG, MIS12,
MIS18A, MIS18BP1, MISFA, MISO1, MISP, MISP3, MITD1, MITF, MIX23, MKI67, MKKS, MKLN1, MKNK1, MKNK2, MKRN1, MKRN2, MKRN3, MKS1, MLEC, MLF1, MLF2, MLH1, MLH3, MLKL, MLLT1,
MLLT3, MLLT6, MLPH, MLX, MLXIP, MLXIPL, MLYCD, MMAB, MMACHC, MMADHC, MMP11, MMP15, MMP17, MMP24OS, MMP25, MMP28, MMRN2, MMS19, MMS22L, MMUT, MN1, MNAT1, MND1, MNMIP1, MNT,
MNX1, MOB1A, MOB1B, MOB3A, MOB3B, MOB3C, MOB4, MOCOS, MOCS1, MOCS2, MOCS3, MOGS, MON1A, MON1B, MON2, MORC2, MORC3, MORC4, MORF4L1, MORF4L2, MORN1, MORN2, MORN3, MORN4, MORN5,
MOSMO, MOSPD1, MOSPD2, MOSPD3, MPC1, MPC2, MPDU1, MPG, MPHOSPH10, MPHOSPH6, MPHOSPH8, MPI, MPLKIP, MPND, MPP2, MPP3, MPRIP, MPST, MPV17L2, MPZ, MPZL1, MPZL2, MPZL3, MRAP2, MRC2,
MRE11, MRFAP1, MRFAP1L1, MRGBP, MRI1, MRM2, MRM3, MRNIP, MROH1, MROH8, MRPL1, MRPL10, MRPL11, MRPL12, MRPL13, MRPL14, MRPL15, MRPL16, MRPL17, MRPL18, MRPL19, MRPL2, MRPL20, MRPL21, MRPL22,
MRPL24, MRPL27, MRPL3, MRPL30, MRPL32, MRPL33, MRPL34, MRPL35, MRPL36, MRPL37, MRPL38, MRPL39, MRPL4, MRPL40, MRPL42, MRPL43, MRPL44, MRPL46, MRPL47, MRPL48, MRPL49, MRPL50, MRPL51, MRPL52, MRPL54,
MRPL55, MRPL57, MRPL58, MRPL9, MRPS10, MRPS11, MRPS12, MRPS14, MRPS15, MRPS16, MRPS17, MRPS18A, MRPS18B, MRPS18C, MRPS2, MRPS21, MRPS22, MRPS23, MRPS24, MRPS25, MRPS26, MRPS27, MRPS28, MRPS30, MRPS31,
MRPS33, MRPS34, MRPS35, MRPS5, MRPS6, MRPS7, MRPS9, MRRF, MRS2, MRTFA, MRTFB, MRTO4, MSANTD2, MSANTD3, MSANTD4, MSH2, MSH3, MSH6, MSI1, MSI2, MSL1, MSL2, MSL3, MSLN, MSMO1,
MSMP, MSRB1, MSRB2, MSRB3, MST1, MST1R, MSTO1, MSX1, MSX2, MT1E, MT1F, MT1X, MT2A, MTA1, MTA2, MTA3, MTAP, MTARC1, MTARC2, MTBP, MTCH1, MTCH2, MTCL1, MTCL2, MTCP1,
MTDH, MTERF1, MTERF2, MTERF3, MTERF4, MTF1, MTF2, MTFMT, MTFP1, MTFR1, MTFR1L, MTFR2, MTG1, MTG2, MTHFD1, MTHFD1L, MTHFD2, MTHFD2L, MTHFS, MTHFSD, MTIF2, MTIF3, MTLN, MTM1, MTMR10,
MTMR11, MTMR12, MTMR14, MTMR2, MTMR4, MTMR8, MTMR9, MTNAP1, MTNR1A, MTO1, MTOR, MTPAP, MTPN, MTR, MTRES1, MTREX, MTRF1, MTRF1L, MTRFR, MTSS1, MTSS2, MTTP, MTUS1, MTX1, MTX2,
MTX3, MUC1, MUL1, MUS81, MUTYH, MVB12B, MVD, MVK, MVP, MXD1, MXD3, MXD4, MXI1, MXRA7, MYADM, MYB, MYBBP1A, MYBL1, MYBL2, MYBPC2, MYC, MYCBP2, MYCL, MYD88, MYDGF,
MYEOV, MYG1, MYH10, MYH9, MYL11, MYL12A, MYL12B, MYL6, MYL6B, MYL9, MYLIP, MYLK, MYNN, MYO10, MYO15A, MYO18A, MYO1B, MYO1C, MYO1D, MYO1E, MYO5A, MYO5B, MYO5C, MYO6, MYO9A,
MYO9B, MYOF, MYOM2, MYORG, MYPOP, MYRF, MYSM1, MZB1, MZF1, MZT1, MZT2A, MZT2B, N4BP2, N4BP2L2, N4BP3, NAA15, NAA16, NAA20, NAA25, NAA30, NAA35, NAA38, NAA40, NAA50, NAA60,
NAA80, NAAA, NAB2, NABP1, NABP2, NACA, NACC1, NACC2, NADK2, NAE1, NAF1, NAGA, NAGLU, NAGPA, NAIF1, NALF2, NANOS3, NANP, NANS, NAP1L1, NAPA, NAPB, NAPG, NAPRT, NARF,
NARS1, NARS2, NASP, NAT1, NAT10, NAT14, NAT9, NATD1, NAXD, NAXE, NBAS, NBDY, NBEA, NBEAL1, NBEAL2, NBL1, NBN, NBPF1, NBPF11, NBPF12, NBPF19, NBPF26, NBPF3, NBR1, NCAPD2,
NCAPD3, NCAPG, NCAPG2, NCAPH, NCAPH2, NCBP1, NCBP2, NCBP2AS2, NCBP3, NCDN, NCEH1, NCF4, NCK1, NCK2, NCKAP1, NCKAP5L, NCLN, NCOA1, NCOA2, NCOA3, NCOA4, NCOA5, NCOA6, NCOA7, NCOR2,
NCS1, NCSTN, NDC80, NDE1, NDEL1, NDFIP1, NDFIP2, NDOR1, NDRG1, NDRG2, NDRG3, NDRG4, NDST1, NDST2, NDST3, NDUFA1, NDUFA10, NDUFA11, NDUFA12, NDUFA13, NDUFA2, NDUFA3, NDUFA5, NDUFA6, NDUFA7,
NDUFA8, NDUFA9, NDUFAB1, NDUFAF1, NDUFAF2, NDUFAF3, NDUFAF4, NDUFAF5, NDUFAF6, NDUFAF7, NDUFAF8, NDUFB1, NDUFB10, NDUFB11, NDUFB2, NDUFB3, NDUFB4, NDUFB5, NDUFB6, NDUFB7, NDUFB8, NDUFB9, NDUFC1, NDUFC2-KCTD14, NDUFS1,
NDUFS2, NDUFS3, NDUFS4, NDUFS5, NDUFS6, NDUFS7, NDUFS8, NDUFV1, NDUFV2, NDUFV3, NEBL, NECAB3, NECAP2, NECTIN1, NECTIN2, NECTIN3, NEDD1, NEDD4, NEDD4L, NEDD8, NEDD8-MDP1, NEDD9, NEIL1, NEIL2, NEIL3,
NEK1, NEK11, NEK2, NEK4, NEK5, NEK7, NEK8, NEK9, NELFA, NELFB, NELFCD, NELFE, NEMF, NEMP1, NEMP2, NENF, NEO1, NET1, NEU1, NEURL1B, NEURL2, NEURL4, NF1, NF2, NFAT5,
NFATC1, NFATC2IP, NFATC3, NFATC4, NFE2, NFE2L1, NFE2L2, NFE2L3, NFIA, NFIL3, NFIX, NFKB1, NFKB2, NFKBIA, NFKBIB, NFKBID, NFKBIZ, NFRKB, NFS1, NFU1, NFX1, NFXL1, NFYA, NFYB, NFYC,
NGDN, NGFR, NGLY1, NGRN, NHEJ1, NHERF1, NHERF2, NHLRC2, NHLRC3, NHP2, NHS, NHSL1, NHSL3, NIBAN1, NIBAN2, NICN1, NICOL1, NIF3L1, NIFK, NIN, NINJ1, NINL, NIP7, NIPA1, NIPA2,
NIPAL1, NIPAL2, NIPAL3, NIPBL, NIPSNAP1, NIPSNAP2, NIPSNAP3A, NISCH, NIT1, NIT2, NKAIN1, NKAIN4, NKAP, NKAPD1, NKD1, NKD2, NKIRAS1, NKIRAS2, NKRF, NKTR, NKX2-1, NKX2-8, NKX3-1, NKX6-1, NLE1,
NLGN1, NLGN2, NLK, NLN, NLRC5, NMD3, NME1, NME2, NME3, NME5, NME6, NME7, NMI, NMNAT1, NMNAT3, NMRAL1, NMRK1, NMT1, NMT2, NOA1, NOAZFP, NOB1, NOC2L, NOC3L, NOC4L,
NOCT, NOD1, NOD2, NOG, NOL10, NOL11, NOL12, NOL3, NOL6, NOL7, NOL8, NOL9, NOLC1, NOM1, NONO, NOP10, NOP14, NOP16, NOP2, NOP53, NOP56, NOP58, NOP9, NOPCHAP1, NOS1AP,
NOS3, NOSIP, NOTCH1, NOTCH2NLA, NOTCH3, NOX5, NOXA1, NOXO1, NPAS2, NPAT, NPC1, NPC2, NPDC1, NPHP3, NPHP4, NPHS1, NPIPB2, NPLOC4, NPM1, NPM2, NPM3, NPRL2, NPRL3, NPTXR, NPW,
NQO1, NR1D1, NR1D2, NR1H2, NR1H3, NR2C1, NR2C2, NR2C2AP, NR2F1, NR2F2, NR2F6, NR3C2, NR4A2, NR4A3, NR6A1, NRARP, NRAS, NRBF2, NRBP1, NRBP2, NRDC, NRDE2, NRF1, NRGN, NRIP1,
NRL, NRM, NRSN2, NSA2, NSD1, NSD2, NSD3, NSDHL, NSFL1C, NSL1, NSMAF, NSMCE1, NSMCE2, NSMCE3, NSMCE4A, NSMF, NSRP1, NSUN2, NSUN3, NSUN4, NSUN5, NSUN6, NT5C, NT5C2, NT5C3A,
NT5C3B, NT5DC1, NT5DC2, NT5DC3, NT5E, NT5M, NTAQ1, NTF4, NTHL1, NTMT1, NTN1, NTPCR, NTRK1, NTSR1, NUAK1, NUAK2, NUB1, NUBP1, NUBP2, NUBPL, NUCB1, NUCB2, NUCKS1, NUCLEOLIN, NUDC,
NUDCD1, NUDCD2, NUDCD3, NUDT1, NUDT12, NUDT13, NUDT15, NUDT16, NUDT16L1, NUDT18, NUDT19, NUDT2, NUDT21, NUDT22, NUDT3, NUDT4, NUDT4B, NUDT5, NUDT6, NUDT7, NUDT8, NUDT9, NUFIP1, NUFIP2, NUMA1,
NUMB, NUMBL, NUP107, NUP133, NUP153, NUP155, NUP160, NUP188, NUP205, NUP210, NUP214, NUP37, NUP42, NUP43, NUP50, NUP54, NUP58, NUP62, NUP62CL, NUP85, NUP88, NUP93, NUP98, NUS1, NUSAP1,
NUTF2, NUTM1, NVL, NWD1, NXF1, NXN, NXNL2, NXPE3, NXT1, NXT2, NYAP1, NYNRIN, OAF, OARD1, OAS3, OASL, OAT, OAZ1, OAZ2, OAZ3, OBI1, OBSCN-AS1, OCEL1, OCIAD1, OCIAD2,
OCRL, ODAD1, ODAD2, ODAD3, ODAD4, ODC1, ODF2, ODF2L, ODR4, OFD1, OGA, OGDH, OGDHL, OGFOD1, OGFOD2, OGFOD3, OGFR, OGFRL1, OGG1, OGT, OIP5, OLA1, OLFML2B, OMA1, ONECUT2,
ONECUT3, OPA1, OPHN1, OPRL1, OR51B5, ORAI1, ORAI3, ORC1, ORC2, ORC3, ORC4, ORC5, ORC6, ORMDL1, ORMDL2, ORMDL3, OSBPL11, OSBPL1A, OSBPL2, OSBPL3, OSBPL6, OSBPL7, OSBPL8, OSBPL9, OSCAR,
OSCP1, OSER1, OSGEP, OSGEPL1, OSGIN2, OSMR, OSR1, OSR2, OST4, OSTC, OSTF1, OTOP2, OTUB1, OTUB2, OTUD1, OTUD3, OTUD4, OTUD5, OTUD6B, OTUD7B, OTULIN, OTULINL, OTX1, OVCA2, OVOL1,
OVOL2, OXA1L, OXCT1, OXLD1, OXNAD1, OXSM, OXSR1, P2RX4, P2RX5, P2RY1, P2RY2, P3H1, P3H3, P3H4, P4HA1, P4HA2, P4HB, P4HTM, PA2G4, PAAF1, PABIR1, PABIR2, PABIR3, PABPC1, PABPC1L,
PABPC4, PABPN1, PACC1, PACRG, PACRGL, PACS1, PACS2, PACSIN1, PACSIN2, PACSIN3, PAF1, PAFAH1B1, PAFAH1B2, PAFAH1B3, PAFAH2, PAG1, PAGR1, PAICS, PAIP1, PAIP2B, PAK1IP1, PAK2, PAK4, PAK6, PALB2,
PALD1, PALM2AKAP2, PALS1, PALS2, PAM16, PAN2, PAN3, PANK1, PANK2, PANK3, PANK4, PANO1, PANX1, PANX2, PAOX, PAPLN, PAPOLA, PAPOLG, PAPSS1, PAQR3, PAQR4, PAQR5, PARD3, PARD3B, PARD6A,
PARD6B, PARD6G, PARG, PARK7, PARL, PARM1, PARN, PARP1, PARP10, PARP12, PARP14, PARP2, PARP3, PARP4, PARP6, PARP8, PARP9, PARPBP, PARS2, PASK, PATJ, PATL1, PATZ1, PAWR, PAX6,
PAXBP1, PAXIP1, PAXX, PBDC1, PBLD, PBRM1, PBX3, PBX4, PBXIP1, PC, PCBD1, PCBD2, PCBP1, PCBP2, PCBP4, PCCA, PCCB, PCDH12, PCDH19, PCDHAC1, PCDHAC2, PCDHGA10, PCF11, PCGF1, PCGF2,
PCGF3, PCGF5, PCGF6, PCID2, PCIF1, PCK2, PCLAF, PCLO, PCM1, PCMT1, PCMTD1, PCNA, PCNP, PCNT, PCNX1, PCNX2, PCNX3, PCNX4, PCOLCE, PCOLCE2, PCSK4, PCSK5, PCSK7, PCSK9, PCTP,
PCYOX1, PCYOX1L, PCYT1A, PCYT2, PDAP1, PDCD10, PDCD11, PDCD2, PDCD2L, PDCD4, PDCD5, PDCD6, PDCD6IP, PDCD7, PDCL, PDCL3, PDE11A, PDE12, PDE3A, PDE3B, PDE4DIP, PDE6D, PDE7A, PDE8A, PDE9A,
PDF, PDGFA, PDGFB, PDGFC, PDHA1, PDHB, PDHX, PDIA3, PDIA4, PDIA5, PDIA6, PDIK1L, PDK3, PDK4, PDLIM1, PDLIM3, PDLIM5, PDLIM7, PDP1, PDPK1, PDRG1, PDS5A, PDS5B, PDSS1, PDSS2,
PDX1, PDXK, PDXP, PDZD11, PDZD2, PDZD7, PDZD8, PEAK1, PEBP1, PEBP4, PECR, PEDS1, PEDS1-UBE2V1, PEF1, PEG10, PELI1, PELI2, PELO, PELP1, PEMT, PEPD, PER1, PER2, PERP, PET100,
PET117, PEX1, PEX10, PEX11A, PEX11B, PEX12, PEX13, PEX14, PEX2, PEX26, PEX3, PEX39, PEX6, PEX7, PFAS, PFDN1, PFDN2, PFDN4, PFDN5, PFDN6, PFKFB1, PFKFB2, PFKFB3, PFKFB4, PFKL,
PFKM, PFKP, PFN1, PFN2, PFN3, PFN4, PGAM1, PGAM5, PGAP2, PGAP4, PGBD1, PGBD2, PGBD3, PGBD4, PGD, PGF, PGGHG, PGGT1B, PGK1, PGLS, PGM1, PGM2, PGM2L1, PGM3, PGP,
PGPEP1, PGRMC1, PGRMC2, PGS1, PHACTR2, PHACTR4, PHAF1, PHAX, PHB1, PHB2, PHC1, PHC2, PHC3, PHETA1, PHF10, PHF12, PHF13, PHF14, PHF19, PHF2, PHF20, PHF20L1, PHF21A, PHF23, PHF3,
PHF5A, PHF6, PHF7, PHF8, PHGDH, PHIP, PHKA1, PHKA2, PHKB, PHKG2, PHLDA2, PHLDA3, PHLPP1, PHOSPHO1, PHOSPHO2, PHPT1, PHRF1, PHTF1, PHTF2, PHYH, PHYHIP, PHYKPL, PI4K2A, PI4K2B, PI4KA,
PI4KB, PIAS1, PIAS2, PIAS3, PIAS4, PIBF1, PICALM, PICK1, PIDD1, PIERCE1, PIERCE2, PIEZO1, PIF1, PIGA, PIGB, PIGBOS1, PIGC, PIGF, PIGG, PIGH, PIGK, PIGL, PIGM, PIGN, PIGO,
PIGP, PIGS, PIGT, PIGU, PIGV, PIGX, PIGY, PIGZ, PIH1D1, PIH1D2, PIK3AP1, PIK3C2A, PIK3C2B, PIK3C3, PIK3CA, PIK3CB, PIK3CD, PIK3IP1, PIK3R1, PIK3R2, PIK3R3, PIK3R4, PIKFYVE, PIM1, PIM2,
PIM3, PIMREG, PIN1, PIN4, PINK1, PINLYP, PINX1, PIP4K2A, PIP4K2B, PIP4K2C, PIP4P1, PIP4P2, PIP5K1A, PIP5K1C, PIPOX, PISD, PITHD1, PITPNA, PITPNB, PITPNC1, PITPNM1, PITPNM2, PITRM1, PITX1, PITX2,
PIWIL4, PJA2, PJVK, PKD1, PKD2, PKIA, PKIB, PKIG, PKM, PKMYT1, PKN1, PKN2, PKN3, PKNOX1, PKP2, PKP4, PLA2G12A, PLA2G15, PLA2G4A, PLA2G4B, PLA2G4C, PLA2G7, PLAA, PLAG1, PLAGL1,
PLAGL2, PLAU, PLAUR, PLBD2, PLCB3, PLCB4, PLCG1, PLCG2, PLCH1, PLCXD2, PLD2, PLD3, PLD6, PLEC, PLEK2, PLEKHA1, PLEKHA2, PLEKHA3, PLEKHA4, PLEKHA5, PLEKHA6, PLEKHA7, PLEKHA8, PLEKHB2, PLEKHF2,
PLEKHG1, PLEKHG2, PLEKHG3, PLEKHG4, PLEKHH1, PLEKHH2, PLEKHH3, PLEKHJ1, PLEKHM2, PLEKHM3, PLEKHN1, PLEKHO1, PLEKHO2, PLGRKT, PLIN3, PLK2, PLK3, PLK4, PLLP, PLOD1, PLOD2, PLP2, PLPBP, PLPP1, PLPP2,
PLPP3, PLPP5, PLPP6, PLRG1, PLS1, PLS3, PLSCR1, PLSCR3, PLSCR4, PLXNA2, PLXNA3, PLXNB1, PLXNB2, PLXNB3, PLXNC1, PLXND1, PM20D2, PMAIP1, PMEL, PMF1, PML, PMM1, PMM2, PMPCA, PMPCB,
PMS1, PMS2, PMVK, PNCK, PNISR, PNKD, PNKP, PNMA1, PNN, PNO1, PNP, PNPLA3, PNPLA4, PNPLA5, PNPLA7, PNPLA8, PNPO, PNPT1, PNRC1, PNRC2, POC1A, POC1B, POC1B-GALNT4, POC5, PODNL1,
PODXL, POFUT1, POFUT2, POFUT3, POFUT4, POGK, POGLUT1, POGLUT2, POGLUT3, POGZ, POLA1, POLA2, POLB, POLD1, POLD2, POLD3, POLD4, POLDIP2, POLDIP3, POLE, POLE2, POLE3, POLE4, POLG, POLG2,
POLH, POLI, POLK, POLL, POLM, POLN, POLQ, POLR1A, POLR1B, POLR1C, POLR1D, POLR1E, POLR1F, POLR1G, POLR2A, POLR2B, POLR2C, POLR2D, POLR2E, POLR2F, POLR2G, POLR2H, POLR2I, POLR2J, POLR2J3,
POLR2K, POLR2L, POLR2M, POLR3A, POLR3B, POLR3C, POLR3D, POLR3E, POLR3F, POLR3G, POLR3GL, POLR3K, POLRMT, POM121, POM121C, POMGNT2, POMK, POMP, POMT1, POMT2, POMZP3, PON2, PON3, POP1, POP4,
POP5, POP7, POPDC1, POPDC3, POR, PORCN, POT1, POTEF, POU2F1, POU6F1, PPA1, PPA2, PPAN, PPARA, PPARD, PPARGC1B, PPAT, PPCDC, PPCS, PPDPF, PPEF1, PPFIA1, PPFIA3, PPFIA4, PPFIBP1,
PPHLN1, PPIA, PPIB, PPIC, PPID, PPIE, PPIF, PPIH, PPIL1, PPIL2, PPIL3, PPIL4, PPIL6, PPIP5K2, PPL, PPM1B, PPM1D, PPM1F, PPM1G, PPM1H, PPM1K, PPM1L, PPM1N, PPME1, PPOX,
PPP1CA, PPP1CB, PPP1CC, PPP1R10, PPP1R12A, PPP1R12B, PPP1R12C, PPP1R13B, PPP1R13L, PPP1R14B, PPP1R14C, PPP1R15A, PPP1R15B, PPP1R16A, PPP1R2, PPP1R21, PPP1R26, PPP1R35, PPP1R37, PPP1R3B, PPP1R3D, PPP1R3E, PPP1R3F, PPP1R7, PPP1R8,
PPP1R9A, PPP1R9B, PPP2CA, PPP2CB, PPP2R1A, PPP2R1B, PPP2R2A, PPP2R2D, PPP2R3A, PPP2R3C, PPP2R5A, PPP2R5B, PPP2R5C, PPP2R5D, PPP2R5E, PPP3CA, PPP3CB, PPP3CC, PPP4C, PPP4R1, PPP4R2, PPP4R3A, PPP4R3B, PPP5C, PPP5D1P,
PPP6C, PPP6R1, PPP6R2, PPP6R3, PPRC1, PPT1, PPTC7, PPWD1, PQBP1, PRADC1, PRAF2, PRAG1, PRAME, PRCC, PRCP, PRDM1, PRDM10, PRDM11, PRDM15, PRDM16, PRDM2, PRDM4, PRDM5, PRDX1, PRDX2,
PRDX3, PRDX4, PRDX5, PRDX6, PREB, PRELID1, PRELID2, PRELID3A, PRELID3B, PREP, PREPL, PREX1, PRH1, PRICKLE1, PRICKLE3, PRICKLE4, PRIM1, PRIM2, PRIMPOL, PRKAA1, PRKAA2, PRKAB1, PRKAB2, PRKACA, PRKACB,
PRKAG1, PRKAG2, PRKAR1A, PRKAR1B, PRKAR2A, PRKCA, PRKCD, PRKCE, PRKCI, PRKCQ, PRKCSH, PRKCZ, PRKD2, PRKD3, PRKDC, PRKG2, PRKN, PRKRA, PRKRIP1, PRMT1, PRMT2, PRMT2IP, PRMT3, PRMT5, PRMT6,
PRMT7, PRMT9, PRNP, PROCR, PROKR1, PRORP, PROS1, PROSER1, PROSER2, PROSER3, PRP4K, PRPF18, PRPF19, PRPF3, PRPF31, PRPF38A, PRPF38B, PRPF39, PRPF4, PRPF40A, PRPF40B, PRPF6, PRPF8, PRPS1, PRPS2,
PRPSAP1, PRPSAP2, PRR11, PRR12, PRR13, PRR14, PRR14L, PRR15, PRR19, PRR3, PRR34, PRR4, PRR5, PRR5-ARHGAP8, PRR7, PRRC1, PRRC2A, PRRC2B, PRRC2C, PRRG1, PRRG2, PRRG4, PRRT1B, PRRT2, PRRT4,
PRRX2, PRSS12, PRSS16, PRSS22, PRSS23, PRSS27, PRSS3, PRSS51, PRSS8, PRUNE1, PRXL2B, PRXL2C, PSAP, PSAPL1, PSAT1, PSCA, PSD, PSD4, PSEN1, PSEN2, PSENEN, PSIP1, PSKH1, PSMA1, PSMA2,
PSMA3, PSMA4, PSMA5, PSMA6, PSMA7, PSMB1, PSMB10, PSMB2, PSMB3, PSMB4, PSMB6, PSMB7, PSMB9, PSMC1, PSMC2, PSMC3, PSMC3IP, PSMC4, PSMC5, PSMC6, PSMD1, PSMD10, PSMD11, PSMD12, PSMD13,
PSMD14, PSMD2, PSMD3, PSMD4, PSMD5, PSMD7, PSMD8, PSMD9, PSME1, PSME2, PSME3, PSME3IP1, PSME4, PSMF1, PSMG1, PSMG2, PSMG3, PSPC1, PSPH, PSRC1, PSTK, PSTPIP2, PTAR1, PTBP1, PTBP2,
PTBP3, PTCD1, PTCD2, PTCD3, PTDSS1, PTDSS2, PTEN, PTER, PTGER4, PTGES, PTGES2, PTGES3, PTGES3L, PTGFRN, PTGR1, PTGR2, PTGR3, PTGS2, PTK2, PTK2B, PTK6, PTK7, PTMA, PTMS, PTOV1,
PTP4A1, PTP4A2, PTPA, PTPDC1, PTPMT1, PTPN1, PTPN11, PTPN12, PTPN13, PTPN14, PTPN18, PTPN21, PTPN23, PTPN3, PTPN4, PTPN6, PTPN9, PTPRE, PTPRF, PTPRG, PTPRH, PTPRJ, PTPRM, PTPRS, PTPRU,
PTRH1, PTRH2, PTRHD1, PTS, PTTG1, PUDP, PUF60, PUM1, PUM2, PUM3, PURA, PURB, PURG, PUS1, PUS10, PUS3, PUS7, PUS7L, PUSL1, PVR, PWP1, PWWP2A, PWWP2B, PWWP3A, PWWP3B,
PXDC1, PXK, PXMP2, PXMP4, PXN, PXT1, PXYLP1, PYCR2, PYCR3, PYGB, PYGL, PYROXD1, PYROXD2, PYURF, PYY, QARS1, QDPR, QPCTL, QRICH1, QRSL1, QSER1, QSOX1, QSOX2, QTMAN, QTRT1,
R3HCC1, R3HCC1L, R3HDM1, R3HDM2, R3HDM4, RAB10, RAB11B, RAB11FIP1, RAB11FIP2, RAB11FIP4, RAB12, RAB13, RAB18, RAB19, RAB1A, RAB1B, RAB20, RAB21, RAB22A, RAB23, RAB24, RAB25, RAB27A, RAB27B, RAB28,
RAB29, RAB2A, RAB2B, RAB30, RAB31, RAB33B, RAB34, RAB35, RAB36, RAB38, RAB39A, RAB3A, RAB3B, RAB3D, RAB3GAP1, RAB3GAP2, RAB3IP, RAB40B, RAB40C, RAB4A, RAB4B, RAB5A, RAB5B, RAB5C, RAB5IF,
RAB6A, RAB6B, RAB7A, RAB8A, RAB8B, RAB9A, RABAC1, RABEP1, RABEP2, RABEPK, RABGAP1, RABGAP1L, RABGEF1, RABGGTA, RABGGTB, RABIF, RABL2B, RABL3, RABL6, RAC1, RAC3, RACGAP1, RACK1, RAD1, RAD17,
RAD18, RAD21, RAD21L1, RAD23A, RAD23B, RAD51, RAD51AP1, RAD51AP2, RAD51B, RAD51C, RAD52, RAD54B, RAD54L, RAD54L2, RAD9A, RAD9B, RADIL, RADX, RAE1, RAET1G, RAET1L, RAF1, RAG1, RAI1, RAI14,
RALA, RALB, RALBP1, RALGAPA1, RALGAPA2, RALGAPB, RALGDS, RALGPS2, RALY, RAMAC, RAN, RANBP1, RANBP10, RANBP17, RANBP2, RANBP3, RANBP6, RANBP9, RANGAP1, RANGRF, RAP1B, RAP1GAP, RAP1GAP2, RAP1GDS1, RAP2A,
RAP2B, RAPGEF2, RAPGEF3, RAPGEF5, RAPGEF6, RAPH1, RARS1, RARS2, RASA1, RASA2, RASA3, RASAL2, RASD2, RASGEF1A, RASGEF1C, RASL10A, RASL11B, RASSF1, RASSF3, RASSF4, RASSF5, RASSF8, RAVER1, RAVER2, RB1,
RBAK, RBAK-RBAKDN, RBBP4, RBBP5, RBBP6, RBBP7, RBBP8, RBBP8NL, RBBP9, RBCK1, RBFA, RBFOX2, RBIS, RBKS, RBL1, RBM10, RBM12, RBM12B, RBM14, RBM15, RBM15B, RBM17, RBM18, RBM19, RBM20
